# bisphosphoglycerate mutase activity

Organism: Bos taurus
Source: Gene Ontology annotations
Aspect: molecular function
Evidence codes: IBA biological aspect of ancestor; IEA electronic annotation; ISS sequence or structural similarity

Catalysis of the reaction: 3-phospho-D-glyceroyl phosphate = 2,3-bisphospho-D-glycerate.

Genes annotated directly (5):
- PGAM1 (phosphoglycerate mutase 1): enables, IEA; ISS
- LOC112447087 (bisphosphoglycerate mutase): enables, IEA
- BPGM (bisphosphoglycerate mutase): enables, IEA; IBA
- PGAM2 (phosphoglycerate mutase 2): enables, IEA; ISS
- E1B959: enables, IEA; IBA

Identifier: GO:0004082
Parent terms: is a intramolecular phosphotransferase activity
